Disease: autosomal dominant nonsyndromic deafness 85
Species: Homo sapiens
Database: Rat Genome Database disease ontology annotations
Description: An autosomal dominant nonsyndromic deafness that has material basis in heterozygous mutation in the USP48 gene on chromosome 1p36.
Identifier: DOID:0070605
Synonyms: Deafness, autosomal dominant 85; DFNA85; HEARING LOSS, AUTOSOMAL DOMINANT 85
Parent terms: is a autosomal dominant nonsyndromic deafness
Evidence codes: IAGP association of genotype and phenotype

Genes annotated directly (1):
- USP48 (ubiquitin specific peptidase 48): IAGP from ClinVar; IAGP from OMIM
